# Crebzf

Organism: Mus musculus
Source: miEAA, miRTarBase mature

microRNAs (10):
- mmu-miR-181a-5p
- mmu-miR-26a-5p
- mmu-miR-143-3p
- mmu-miR-344d-3p
- mmu-miR-344e-3p
- mmu-miR-376b-3p
- mmu-miR-346-5p
- mmu-miR-758-3p
- mmu-miR-654-3p
- mmu-miR-410-3p
